Set: LRP4-AS1
Species: Homo sapiens
Database: Enrichr library lncHUB lncRNA Co-Expression
Set type: genes whose expression correlates most with the named gene across public RNA-seq samples
Resource: https://amp.pharm.mssm.edu/lnchub/

Genes (100):
- ADAM22 (ADAM metallopeptidase domain 22)
- ADGRB3 (adhesion G protein-coupled receptor B3)
- ADGRL3 (adhesion G protein-coupled receptor L3)
- AMER2 (APC membrane recruitment protein 2)
- APC2 (APC regulator of Wnt signaling pathway 2)
- ASIC1 (acid sensing ion channel subunit 1)
- ASIC4 (acid sensing ion channel subunit family member 4)
- ASTN1 (astrotactin 1)
- ATCAY (ATCAY kinesin light chain interacting caytaxin)
- ATP6V1G2 (ATPase H+ transporting V1 subunit G2)
- B3GAT1 (beta-1,3-glucuronyltransferase 1)
- BCAN (brevican)
- CACNG2 (calcium voltage-gated channel auxiliary subunit gamma 2)
- CADM2 (cell adhesion molecule 2)
- CCNI2 (cyclin I family member 2)
- CDH10 (cadherin 10)
- CDH20 (cadherin 20)
- CSPG5 (chondroitin sulfate proteoglycan 5)
- CSTPP1 (centriolar satellite-associated tubulin polyglutamylase complex regulator 1)
- DNAJC18 (DnaJ heat shock protein family (Hsp40) member C18)
- DOCK3 (dedicator of cytokinesis 3)
- DSCAM (DS cell adhesion molecule)
- DSCAML1 (DS cell adhesion molecule like 1)
- EPN2 (epsin 2)
- FAM168A (family with sequence similarity 168 member A)
- FRMPD3 (FERM and PDZ domain containing 3)
- FXYD6 (FXYD domain containing ion transport regulator 6)
- FYN (FYN proto-oncogene, Src family tyrosine kinase)
- GALNT13 (polypeptide N-acetylgalactosaminyltransferase 13)
- GAREM2 (GRB2 associated regulator of MAPK1 subtype 2)
- GPM6A (glycoprotein M6A)
- GPR75 (G protein-coupled receptor 75)
- GRIA3 (glutamate ionotropic receptor AMPA type subunit 3)
- GRIA4 (glutamate ionotropic receptor AMPA type subunit 4)
- GRIK2 (glutamate ionotropic receptor kainate type subunit 2)
- GRIK4 (glutamate ionotropic receptor kainate type subunit 4)
- KCNJ10 (potassium inwardly rectifying channel subfamily J member 10)
- KIAA0408 (KIAA0408)
- LHFPL3 (LHFPL tetraspan subfamily member 3)
- LHFPL4 (LHFPL tetraspan subfamily member 4)
- LRP4 (LDL receptor related protein 4)
- LRRC4C (leucine rich repeat containing 4C)
- LRRTM2 (leucine rich repeat transmembrane neuronal 2)
- LRRTM3 (leucine rich repeat transmembrane neuronal 3)
- MAP2 (microtubule associated protein 2)
- MEGF11 (multiple EGF like domains 11)
- MMD2 (monocyte to macrophage differentiation associated 2)
- MTCL3 (MTCL family member 3)
- MTSS2 (MTSS I-BAR domain containing 2)
- NCAM1 (neural cell adhesion molecule 1)
- NLGN3 (neuroligin 3)
- NRCAM (neuronal cell adhesion molecule)
- NRXN1 (neurexin 1)
- NRXN2 (neurexin 2)
- NTRK3 (neurotrophic receptor tyrosine kinase 3)
- PCDHGA1 (protocadherin gamma subfamily A, 1)
- PCDHGA10 (protocadherin gamma subfamily A, 10)
- PCDHGA11 (protocadherin gamma subfamily A, 11)
- PCDHGA12 (protocadherin gamma subfamily A, 12)
- PCDHGA2 (protocadherin gamma subfamily A, 2)
- PCDHGA3 (protocadherin gamma subfamily A, 3)
- PCDHGA4 (protocadherin gamma subfamily A, 4)
- PCDHGA5 (protocadherin gamma subfamily A, 5)
- PCDHGA6 (protocadherin gamma subfamily A, 6)
- PCDHGA7 (protocadherin gamma subfamily A, 7)
- PCDHGA8 (protocadherin gamma subfamily A, 8)
- PCDHGA9 (protocadherin gamma subfamily A, 9)
- PCDHGB1 (protocadherin gamma subfamily B, 1)
- PCDHGB2 (protocadherin gamma subfamily B, 2)
- PCDHGB3 (protocadherin gamma subfamily B, 3)
- PCDHGB4 (protocadherin gamma subfamily B, 4)
- PCDHGB5 (protocadherin gamma subfamily B, 5)
- PCDHGB6 (protocadherin gamma subfamily B, 6)
- PCDHGB7 (protocadherin gamma subfamily B, 7)
- PCDHGC3 (protocadherin gamma subfamily C, 3)
- PCDHGC4 (protocadherin gamma subfamily C, 4)
- PCDHGC5 (protocadherin gamma subfamily C, 5)
- PHYHIPL (phytanoyl-CoA 2-hydroxylase interacting protein like)
- RAP2A (RAP2A, member of RAS oncogene family)
- RASSF2 (Ras association domain family member 2)
- RBSN (rabenosyn, RAB effector)
- RFTN2 (raftlin family member 2)
- RND2 (Rho family GTPase 2)
- SCD5 (stearoyl-CoA desaturase 5)
- SHC3 (SHC adaptor protein 3)
- SHISA7 (shisa family member 7)
- SLAIN1 (SLAIN family member 1)
- SLIT1 (slit guidance ligand 1)
- SOX8 (SRY-box transcription factor 8)
- SYT11 (synaptotagmin 11)
- TCF12 (transcription factor 12)
- THRA (thyroid hormone receptor alpha)
- TMEM132B (transmembrane protein 132B)
- TMOD2 (tropomodulin 2)
- TNR (tenascin R)
- TRIM9 (tripartite motif containing 9)
- USP54 (ubiquitin specific peptidase 54)
- UST (uronyl 2-sulfotransferase)
- WASF3 (WASP family member 3)
- ZDHHC22 (zDHHC palmitoyltransferase 22)
